Organism: Homo sapiens
Source: Enrichr library Virus-Host PPI P-HIPSTer 2020
Set type: human proteins that interact, or are predicted to interact, with a virus or viral protein
Resource: http://phipster.org/

Genes (9):
- ARHGEF4 (Rho guanine nucleotide exchange factor 4)
- BAG3 (BAG cochaperone 3)
- GRB2 (growth factor receptor bound protein 2)
- RB1 (RB transcriptional corepressor 1)
- RBL1 (RB transcriptional corepressor like 1)
- RBL2 (RB transcriptional corepressor like 2)
- SRC (SRC proto-oncogene, non-receptor tyrosine kinase)
- STAT1 (signal transducer and activator of transcription 1)
- STAT3 (signal transducer and activator of transcription 3)

Gene list: Human papillomavirus type 114 E6 protein (gene: E6)
